GO term: nuclear exosome (RNase complex)
Organism: Schizosaccharomyces pombe
Source: Gene Ontology annotations
Aspect: cellular component
Evidence codes: EXP inferred from experiment; IBA biological aspect of ancestor; IEA electronic annotation; ISO sequence orthology; NAS non-traceable author statement
A ribonuclease complex that has 3-prime to 5-prime processive and distributive hydrolytic exoribonuclease activity and endoribonuclease activity, producing 5-prime-phosphomonoesters. Participates in a multitude of cellular RNA processing and degradation events preventing nuclear export and/or translation of aberrant RNAs. Restricted to processing linear and circular single-stranded RNAs (ssRNA) only. RNAs with complex secondary structures may have to be unwound or pre-processed by co-factors prior to entering the complex, esp if the 3-prime end is structured.
Identifier: GO:0000176
Synonyms: eukaryotic exosome multienzyme ribonuclease complex; nuclear exosome (ribonuclease complex); nuclear exosome multienzyme ribonuclease complex
Parent terms: is a exosome (RNase complex); is a nuclear protein-containing complex; part of nuclear lumen

Genes annotated directly (13):
- csl4 (exosome subunit Csl4): part of, EXP PMID:29906447; NAS PMID:29906447; IBA
- cti1 (Cut3-interacting exosome subunit Cti1): part of, ISO
- dis3 (3'-5' exoribonuclease subunit Dis3): part of, EXP PMID:29906447; NAS PMID:29906447; IBA; IEA
- mpp6 (nuclear exosome-associated RNA binding protein Mpp6): part of, ISO
- mtr3 (exosome complex component mtr3): part of, EXP PMID:29906447; NAS PMID:29906447; IBA; IEA
- rrp4 (exosome subunit Rrp4): part of, EXP PMID:29906447; NAS PMID:29906447; IBA; IEA
- rrp40 (exosome subunit Rrp40): part of, EXP PMID:29906447; NAS PMID:29906447; IBA
- rrp41 (exosome 3'-5' phosphorolytic exoribonuclease Rrp41): part of, EXP PMID:29906447; NAS PMID:29906447; IBA; IEA
- rrp42 (exosome subunit Rrp42): part of, EXP PMID:29906447; NAS PMID:29906447; IBA; IEA
- rrp43 (exosome subunit Rrp43): part of, EXP PMID:29906447; NAS PMID:29906447; IBA; IEA
- rrp45 (exosome subunit Rrp45): part of, EXP PMID:29906447; NAS PMID:29906447; IBA; IEA
- rrp46 (exosome subunit Rrp46): part of, EXP PMID:29906447; NAS PMID:29906447; IBA; IEA
- rrp6 (exosome 3'-5' exoribonuclease subunit Rrp6): part of, EXP PMID:29906447; NAS PMID:29906447; IEA; IBA
